# familial hepatic adenoma

Organism: Homo sapiens
Source: Rat Genome Database disease ontology annotations
Evidence codes: EXP inferred from experiment; IAGP association of genotype and phenotype

A hepatocellular adenoma characterized by highly vascularized liver adenomas that has material basis in homozygous or compound heterozygous mutation in the HNF1A gene on chromosome 12q24.31.

Genes annotated directly (1):
- HNF1A (HNF1 homeobox A): EXP from CTD; IAGP from OMIM; IAGP from ClinVar PMID:10027594; 13 more

Identifier: DOID:0111366
Synonyms: familial hepatic adenomas; familial liver cell adenomas
Parent terms: is a autosomal recessive disease; is a hepatocellular adenoma
